ZNF551
Homo sapiens, miEAA, NPInter precursor

microRNAs (3):
hsa-mir-181c, hsa-mir-181d, hsa-mir-6807
